# inflammatory

Organism: Homo sapiens
Source: Harmonizome dataset GeneRIF Biological Term Annotations
Set type: biological term
Association: gene-biological term associations from literature-supported statements describing functions of genes
Measurement: association by literature curation

Genes (1347):
ABCA1, ABCB1, ABCB11, ABCC1, ABCC11, ABCC2, ABCC6, ABCG1, ABCG2, ACAP1, ACE, ACKR1, ACKR2, ACLY, ACP1, ACTN3, ADA, ADA2, ADAM10, ADAM15, ADAM17, ADAM8, ADAMTS12, ADAMTS13, ADAMTS4,
ADAMTS5, ADAMTS8, ADAMTS9, ADAR, ADCYAP1, ADGRE5, ADIPOQ, ADIPOR1, ADIPOR2, ADM, ADM2, ADORA2A, ADORA3, ADRB3, AFP, AGER, AGR2, AGT, AGTR1, AGTR2, AHR, AIF1, AIM2, AKAP5, AKT1,
ALB, ALDH2, ALK, ALOX12, ALOX15, ALOX5, ALOX5AP, ALPI, ALPK1, AMACR, AMPD1, ANG, ANGPT1, ANGPT2, ANGPTL2, ANKRD2, ANO6, ANPEP, ANXA1, AOC1, AOC3, APC, APCS, APEX1, APLN,
APLNR, APOA1, APOA4, APOA5, APOB, APOBEC3G, APOC1, APOC3, APOE, APOM, APOO, APP, AQP4, AR, ARF6, ARL4C, ARMS2, ARPC2, ARRB1, ARRB2, ARSB, ART1, ASAH2, ASS1, ATF3,
ATG16L1, ATG16L2, ATG5, AXL, AZU1, B4GALT1, BACE1, BAD, BAX, BCHE, BCL10, BCL2, BCL2L1, BCL6, BDKRB1, BDKRB2, BDNF, BIRC2, BIRC3, BIRC5, BMP2, BMP4, BMP7, BMX, BPI,
BPIFB1, BRAP, BRCA2, BSG, BTK, C1QTNF4, C3, C3AR1, C4A, C5, C5AR1, CALCA, CALR, CAMP, CAPN5, CARD10, CARD8, CARS1, CASP1, CASP12, CASP14, CASP3, CASP4, CASP5, CASP7,
CASP8, CASP9, CAT, CAV1, CAV2, CBR3, CCKBR, CCL11, CCL13, CCL14, CCL15, CCL16, CCL17, CCL18, CCL19, CCL2, CCL20, CCL21, CCL22, CCL24, CCL26, CCL27, CCL28, CCL3, CCL3L1,
CCL3L3, CCL4, CCL5, CCN2, CCN6, CCND1, CCNE1, CCNT1, CCR1, CCR2, CCR3, CCR4, CCR5, CCR6, CCR7, CCS, CD14, CD160, CD163, CD19, CD1D, CD200, CD200R1, CD209, CD226,
CD24, CD247, CD248, CD27, CD274, CD28, CD300C, CD34, CD36, CD4, CD40, CD40LG, CD44, CD46, CD47, CD6, CD68, CD74, CD80, CD81, CD86, CDA, CDC42, CDH1, CDH11,
CDH3, CDH5, CDK5, CDK5R1, CDKN1A, CDKN1B, CDKN2A, CDKN2B-AS1, CDX1, CEACAM1, CEACAM6, CEBPA, CEBPB, CEBPD, CFB, CFH, CFI, CFL1, CFLAR, CFTR, CHGA, CHGB, CHI3L1, CHIA, CHID1,
CHIT1, CHRFAM7A, CHRNA7, CHUK, CIITA, CIRBP, CISH, CLCA1, CLDN1, CLDN11, CLDN2, CLEC16A, CLEC2B, CLEC4A, CLEC4E, CLEC5A, CLEC7A, CLTC, CLU, CMA1, CNR1, CNR2, CNTF, CNTN2, COL6A5,
COL7A1, COMP, COMT, CP, CR1, CREB1, CREBBP, CREG1, CREM, CRH, CRHR1, CRLF1, CRLF2, CRP, CRYAB, CSF1, CSF1R, CSF2, CSF2RA, CSF3, CSF3R, CSNK2A1, CST3, CTHRC1, CTLA4,
CTNNB1, CTRL, CTSA, CTSB, CTSD, CTSG, CTSH, CTSK, CTSL, CTSS, CTSV, CUX1, CX3CL1, CX3CR1, CXCL1, CXCL10, CXCL11, CXCL12, CXCL14, CXCL16, CXCL2, CXCL3, CXCL5, CXCL6, CXCL8,
CXCL9, CXCR1, CXCR2, CXCR3, CXCR4, CXCR6, CYBB, CYLD, CYP24A1, CYP27A1, CYP2C8, CYP2D6, CYP2J2, CYP3A5, CYSLTR1, CYSLTR2, DAB2IP, DAPK1, DCP1A, DCSTAMP, DDR1, DDX39B, DEFA1, DEFA1A3, DEFA3,
DEFA5, DEFB1, DEFB103B, DEFB104A, DEFB104B, DEFB4A, DIO2, DIO3, DLG5, DLK1, DLL4, DLX4, DMBT1, DMP1, DNASE1, DPP4, DPYSL5, DST, DUOX1, DUOX2, DUSP1, DUSP4, DYSF, EBI3, ECE1,
EDIL3, EDN1, EEF1A1, EFNB1, EGF, EGFR, EGR1, EGR2, EIF2AK2, EIF4G1, ELANE, ELAVL1, ELN, EMP1, EN1, ENG, ENO1, ENO2, ENPP2, ENTPD1, EP300, EPAS1, EPHX1, EPO, EPRS1,
EPX, ERBB2, ERBB4, ERBIN, ESM1, ESR1, ESR2, ETS2, EZH2, F10, F11R, F13B, F2, F2R, F2RL1, F2RL2, F3, F5, F7, F8, FABP4, FADD, FANCD2, FAS, FASLG,
FASN, FBLN5, FCAR, FCGR1A, FCGR2A, FCGR2B, FCGR3A, FCGR3B, FCN1, FCRL3, FERMT3, FGF10, FGF2, FGF21, FGF23, FGG, FGL2, FHIT, FLG, FLI1, FLT1, FLT4, FOLR2, FOSB, FOXO4,
FOXP3, FPR1, FPR2, FREM1, FST, FSTL1, FTO, FXN, G6PC3, GAB2, GAS6, GATA2, GATA3, GBP1, GBP5, GC, GCG, GCH1, GCKR, GDF15, GFRA1, GGT1, GGT5, GHRL, GHSR,
GIP, GJA1, GJB1, GKN1, GLI1, GLP2R, GLUL, GMFB, GNAS, GP1BA, GPBAR1, GPC5, GPER1, GPHB5, GPI, GPNMB, GPR32, GPR4, GPR55, GPR83, GPS2, GPX1, GRK2, GRM3, GRN,
GSK3A, GSK3B, GSTM1, GSTO1, GSTP1, GSTT1, GZMB, HABP2, HAMP, HARS1, HAS1, HAVCR1, HAVCR2, HBB, HCN2, HDAC1, HDAC3, HDAC9, HERC5, HGF, HIF1A, HJV, HLA-A, HLA-B, HLA-C,
HLA-DQB1, HLA-DRA, HLA-DRB1, HLA-G, HMGB1, HMGCR, HMOX1, HMOX2, HNF1A, HNMT, HOXA10, HP, HPSE, HRH1, HRH4, HSD11B1, HSD3B1, HSD3B2, HSP90AA1, HSP90AB1, HSP90B1, HSPA1A, HSPA1B, HSPA4, HSPB1,
HSPD1, HTOR, HTR2A, HTT, HYAL2, IAPP, IBD5, ICAM1, ICMT, ICOS, ICOSLG, IDH1, IDO1, IER3, IFI16, IFIH1, IFIT1, IFNA1, IFNA2, IFNB1, IFNG, IFNGR1, IFNGR2, IFNL2, IFNL3,
IGF1, IGF1R, IGFBP3, IGFBP5, IGFL1, IGFLR1, IGSF6, IKBKB, IKBKE, IKBKG, IKZF2, IL10, IL10RA, IL10RB, IL11, IL12A, IL12B, IL13, IL13RA2, IL15, IL15RA, IL16, IL17A, IL17D, IL17F,
IL17RC, IL18, IL18BP, IL18R1, IL19, IL1A, IL1B, IL1R1, IL1RN, IL2, IL20, IL21, IL21R, IL22, IL23A, IL23R, IL24, IL25, IL26, IL27, IL2RA, IL2RB, IL31, IL32, IL33,
IL33R, IL34, IL36A, IL36B, IL36G, IL36R, IL36RN, IL37, IL3RA, IL4, IL4R, IL5, IL6, IL6R, IL6ST, IL7, IL7R, IL9, IMP3, IMPDH1, INHBA, INHBB, INPP4B, INPP5D, INS,
IRAK1, IRAK3, IRAK4, IRF1, IRF2, IRF3, IRF5, IRF6, IRF7, IRF8, IRGM, IRS1, IRS2, ISG15, ITCH, ITGA1, ITGA2B, ITGA3, ITGA4, ITGA5, ITGAL, ITGAM, ITGAV, ITGB1, ITGB2,
ITGB3, ITGB4, ITLN1, ITPA, JAK2, JAM3, JUN, KAT2B, KCNA3, KCNJ10, KCNMA1, KCNN4, KDM6B, KDR, KEAP1, KHSRP, KIT, KITLG, KL, KLF2, KLF4, KLK3, KLK6, KLRF1, KLRK1,
KNG1, KPNA2, KRAS, KRT18, KRT7, KRT8, LACRT, LAG3, LAMC2, LAMTOR5, LAT, LBP, LCN2, LDLR, LEP, LEPQTL1, LEPR, LGALS1, LGALS2, LGALS3, LGALS8, LGALS9, LILRA2, LILRA3, LILRB4,
LIN28A, LITAF, LMNA, LMNB1, LPA, LPAR1, LPAR3, LPCAT2, LPCAT3, LPIN2, LRBA, LRP1, LRRFIP2, LRRK2, LTA, LTB, LTB4R2, LTBR, LTC4S, LTF, LY96, LYZ, MAG, MAGI2, MAL,
MALT1, MAN1B1, MAP2K1, MAP2K2, MAP2K4, MAP2K5, MAP3K12, MAP3K14, MAP3K5, MAP3K7, MAP3K8, MAP4K4, MAPK1, MAPK14, MAPK3, MAPK7, MAPK8, MAPKAPK2, MAPT, MASP1, MASP2, MAST3, MAVS, MAZ, MBL2,
MC1R, MCAM, MCC, MDK, MDM2, MED1, MEF2C, MEFV, MFGE8, MGAT5, MGLL, MGP, MICA, MIF, MIR101-1, MIR106A, MIR1236, MIR124-1, MIR124-2, MIR124-3, MIR125B1, MIR126, MIR132, MIR141, MIR146A,
MIR155, MIR17, MIR18A, MIR200C, MIR203A, MIR20A, MIR21, MIR219A1, MIR219A2, MIR221, MIR224, MIR23B, MIR27B, MIR29A, MIR29B1, MIR29B2, MIR31, MIR320A, MIR382, MIR499A, MIR571, MIR652, MIR663A, MIR92A1, MIRLET7A1,
MLKL, MME, MMP1, MMP11, MMP13, MMP2, MMP28, MMP3, MMP8, MMP9, MOG, MORC3, MPO, MRC1, MRPL13, MST1, MT2A, MTA1, MTDH, MTHFD1, MTHFR, MTOR, MTTP, MUC1, MUC13,
MUC16, MUC17, MUC2, MUC4, MUC5AC, MX1, MX2, MYC, MYD88, MYLK, MYO9B, NAMPT, NAT1, NAT2, NAV3, NCAM1, NCF1, NCOR2, NCR1, NCR3, NCR3LG1, NCS1, NDRG1, NDST1, NEDD9,
NELL1, NES, NEWENTRY, NFASC, NFATC1, NFATC2, NFE2L2, NFIA, NFKB1, NFKB2, NFKBIA, NFKBIL1, NGF, NGFR, NINJ1, NKRF, NKX2-3, NKX3-1, NLRP1, NLRP12, NLRP2, NLRP3, NLRP7, NOD1, NOD2,
NOS2, NOS3, NOTCH1, NOTCH4, NOX1, NOX4, NPPB, NPSR1, NPY, NQO1, NR1H2, NR1H3, NR1H4, NR1I2, NR2C2, NR2F2, NR3C1, NR4A1, NR4A2, NR4A3, NRG1, NT5E, NTF3, NTN1, NTRK1,
NTS, NTSR1, NUPR1, OCLN, OLR1, OPTN, ORAI1, ORM1, OSM, OTUD7B, OXER1, OXTR, P2RX7, P2RY11, P2RY12, P2RY6, PADI2, PADI4, PAPPA, PARK7, PDCD4, PDCD5, PDE4D, PDGFB, PDGFRA,
PDPN, PF4, PGF, PGR, PHB1, PI16, PI3, PIAS3, PIK3CA, PIK3CB, PIK3CD, PIK3CG, PINK1, PKD1, PKD2, PKM, PLA2G10, PLA2G2A, PLA2G2E, PLA2G4A, PLA2G4B, PLA2G5, PLA2G7, PLAT, PLAU,
PLAUR, PLD2, PLG, PLGRKT, PLK2, PLP1, PLTP, PMCH, POMC, PON1, PON2, PON3, POU2F1, PPARA, PPARD, PPARG, PPARGC1A, PPBP, PPFIBP1, PPIA, PPID, PPM1D, PRDM1, PRDX2, PRELP,
PRF1, PRKAA1, PRKCA, PRKCD, PRKCQ, PRKCZ, PRKD1, PRKG1, PRL, PRLR, PROC, PROCR, PROK1, PROK2, PROS1, PROZ, PRTN3, PSEN2, PSMB8, PSMB9, PSMD4, PSTPIP1, PTAFR, PTEN, PTGDR,
PTGDS, PTGER2, PTGER3, PTGER4, PTGES, PTGFR, PTGS1, PTGS2, PTHLH, PTN, PTPN1, PTPN11, PTPN2, PTPN22, PTPN6, PTPRC, PTX3, PYCARD, PYDC1, RAC1, RANBP2, RARB, RARRES1, RARRES2, RBCK1,
RBP4, RCAN1, RCAN3, REG4, REL, RELA, RELB, RET, RETN, RETNLB, RETREG1, RGMA, RHOA, RHOC, RIGI, RIPK2, RIPK3, RLN1, RNASE1, RNASE2, RNASE3, RNASEH2B, RNF11, RNF213, ROCK1,
RORA, RORC, RPS3, RPS6KA5, RSAD2, RUNX3, RXRA, RYR1, S100A10, S100A12, S100A4, S100A7, S100A7A, S100A8, S100A9, S100B, S1PR1, S1PR2, S1PR3, SAA1, SAA@, SAMHD1, SCARB1, SCG2, SCGB1A1,
SCN10A, SCN11A, SCN9A, SCNN1A, SCNN1B, SCNN1G, SCUBE3, SDC2, SDC4, SELE, SELENOP, SELENOS, SELL, SELP, SENP8, SERPINA1, SERPINA10, SERPINB1, SERPINB13, SERPINB2, SERPINB3, SERPINB4, SERPINB9, SERPINC1, SERPIND1,
SERPINE1, SERPINE2, SERPINF1, SERPINH1, SETX, SFRP5, SFTPA1, SFTPB, SFTPC, SFTPD, SGK1, SH2D2A, SHBG, SHH, SIGLEC1, SIGLEC5, SIGLEC7, SIGLEC8, SIGLEC9, SIRPA, SIRT1, SLC11A1, SLC15A1, SLC22A4, SLC22A5,
SLC23A1, SLC23A2, SLC26A3, SLC2A1, SLC2A5, SLC38A8, SLC38A9, SLC39A14, SLC5A1, SLC6A4, SLC6A9, SLC7A5, SLC9A1, SLCO3A1, SLK, SLPI, SMAD2, SMAD4, SMAD7, SMN1, SMURF1, SNAI2, SNCA, SOCS1, SOCS2,
SOCS3, SOD1, SOD2, SOD3, SOST, SP1, SPAM1, SPHK1, SPINT2, SPN, SPP1, SRC, SREBF1, SREBF2, SRGN, SRSF3, ST2, STAB1, STAR, STARD5, STAT1, STAT2, STAT3, STAT4, STAT5B,
STAT6, STC1, STIM1, STK39, STMN1, SULT2A1, SYK, TAB2, TAB3, TAC1, TAC4, TACR1, TBX21, TBX5, TBXAS1, TDO2, TF, TFDP2, TFF1, TFF2, TFPI, TFRC, TGFA, TGFB1, TGFB2,
TGFBI, TGM2, THBD, THBS1, THY1, TIAL1, TIAM1, TICAM2, TIE1, TIMP1, TIMP2, TIMP3, TIMP4, TIPE2, TIRAP, TLE1, TLN1, TLR1, TLR2, TLR3, TLR4, TLR5, TLR6, TLR7, TLR8,
TLR9, TMEM9, TMPRSS11D, TMX1, TNC, TNF, TNFAIP3, TNFAIP6, TNFRSF10A, TNFRSF10B, TNFRSF11A, TNFRSF11B, TNFRSF12A, TNFRSF17, TNFRSF18, TNFRSF1A, TNFRSF1B, TNFRSF25, TNFRSF4, TNFRSF6B, TNFRSF8, TNFRSF9, TNFSF10, TNFSF11, TNFSF12,
TNFSF13, TNFSF13B, TNFSF14, TNFSF15, TNFSF18, TNFSF4, TNFSF8, TNFSF9, TNIP1, TNNI3, TNNT2, TP53, TP53INP1, TP63, TPM1, TPMT, TPO, TRAF1, TRAF2, TRAF3, TRAF3IP2, TRAF5, TRAF6, TRAP1, TREM1,
TREML1, TREX1, TRIB2, TRIM23, TRPA1, TRPC6, TRPM7, TRPM8, TRPV1, TRPV4, TSC22D3, TSLP, TSPO, TTC7A, TWIST1, TXN, TXNRD1, TYK2, TYMP, TYROBP, UCN2, UCP2, UNC13D, USP11, VASH1,
VCAM1, VCAN, VDR, VEGFA, VENTX, VIM, VIP, VIPR1, VNN1, VSIG4, VWF, WNT5A, WRN, XBP1, XDH, XIAP, YBX1, ZAP70, ZC3H12A, ZC3H12C, ZC3H12D, ZFP36
